GAD Gene-Disease Associations
Organism: Homo sapiens
Source: Harmonizome
Gene-disease associations curated from genetic association studies

## lp(a) levels
disease cluster belonging to disease group metabolic (Genetic Association Database)
Genes: LPA

## mevalonate kinase deficiency
OMIM mapping confirmed by DO. [SN]. (Human Disease Ontology, DOID_0050452)
Genes: MVK

## dyslipidemias; metabolic syndrome x; obesity; renal hypertension
disease cluster belonging to disease group metabolic (Genetic Association Database)
Genes: ACE, AGT, AGTR1

## alzheimer disease; alzheimer's disease; myocardial ischemia
disease cluster belonging to disease group neurological (Genetic Association Database)
Genes: APOE

## alzheimer's disease; delusional disorder; aggressive behavior
disease cluster belonging to disease group neurological (Genetic Association Database)
Genes: SLC6A4

## arthritis, rheumatoid; giant cell arteritis; polymyalgia rheumatica; rheumatoid arthritis; temporal arteritis
disease cluster belonging to disease group immune (Genetic Association Database)
Genes: IL12B

## enhanced vascular responsiveness to phenylephrine
disease cluster belonging to disease group other (Genetic Association Database)
Genes: NOS3

## ldl particle size and triglyceride
disease cluster belonging to disease group metabolic (Genetic Association Database)
Genes: APOA5

## colorectal neoplasms, hereditary nonpolyposis; hereditary nonpolyposis colorectal neoplasms; neoplasms
disease cluster belonging to disease group cancer (Genetic Association Database)
Genes: MLH1

## mouth neoplasms; respiratory tract neoplasms
disease cluster belonging to disease group cancer (Genetic Association Database)
Genes: CYP2E1

## h. pylori infection; stomach cancer; peptic ulcer
disease cluster belonging to disease group cancer (Genetic Association Database)
Genes: FUT3

## coronary artery disease; coronary stenosis; myocardial infarction
disease cluster belonging to disease group cardiovascular (Genetic Association Database)
Genes: CETP

## respiratory syncytial virus infections; respiratory tract infections
disease cluster belonging to disease group infection (Genetic Association Database)
Genes: PTGIS

## lipid metabolism disorders; metabolic syndrome
disease cluster belonging to disease group metabolic (Genetic Association Database)
Genes: APOC3, FABP2

## diabetes mellitus, type 2; hypertension
disease cluster belonging to disease group metabolic (Genetic Association Database)
Genes: ACE, ADD1, AGT, CYP11B2, PON1, REN

## anxiety disorder; alcoholism; depression; narcolepsy
disease cluster belonging to disease group psych (Genetic Association Database)
Genes: HTR1B

## pseudoexfoliative glaucoma
disease cluster belonging to disease group vision (Genetic Association Database)
Genes: TNF

## cell transformation, neoplastic; gastrointestinal neoplasms
disease cluster belonging to disease group cancer (Genetic Association Database)
Genes: BRCA2

## drug hypersensitivity; precursor t-cell lymphoblastic leukemia-lymphoma
disease cluster belonging to disease group cancer (Genetic Association Database)
Genes: GRIA1

## germinoma; testicular neoplasms
disease cluster belonging to disease group cancer (Genetic Association Database)
Genes: GSTM1, GSTP1, GSTT1

## central nervous system neoplasms
Genes: MTHFR, MTR, RFC1, TYMS

## cardiomyopathy, hypertrophic, familial; hypertrophy, left ventricular; ventricular dysfunction, left
disease cluster belonging to disease group cardiovascular (Genetic Association Database)
Genes: MYBPC3

## abortion, habitual; embryo loss; infertility, female
disease cluster belonging to disease group reproduction (Genetic Association Database)
Genes: ITGB3

## liver disease; wilson disease
disease cluster belonging to disease group metabolic (Genetic Association Database)
Genes: ATP7B

## response inhibition
disease cluster belonging to disease group psych (Genetic Association Database)
Genes: BDNF

## lung neoplasms; neoplasm of lung ; pulmonary fibrosis
disease cluster belonging to disease group cancer (Genetic Association Database)
Genes: TNF

## exfoliation syndrome; glaucoma
disease cluster belonging to disease group vision (Genetic Association Database)
Genes: GSTM1, GSTT1, LOXL1, TNF

## lupus erythematosus, discoid
Genes: HLA-DRB1

## cardiac death
disease cluster belonging to disease group cardiovascular (Genetic Association Database)
Genes: NOS3, SCN5A

## crohn disease; crohn's disease; rheumatoid spondylitis; spondylitis, ankylosing
disease cluster belonging to disease group immune (Genetic Association Database)
Genes: NOD2

